Set: Small interfering RNA (siRNA) biogenesis
Species: Homo sapiens
Database: Harmonizome dataset Reactome Pathways 2024
Link: https://reactome.org/PathwayBrowser/#/R-HSA-426486
Set type: pathway
Association: protein-pathway associations from curated pathways
Measurement: association by literature curation

Genes (9):
- AGO1 (argonaute RISC component 1)
- AGO2 (argonaute RISC catalytic component 2)
- AGO3 (argonaute RISC catalytic component 3)
- AGO4 (argonaute RISC component 4)
- DICER1 (dicer 1, ribonuclease III)
- PRKRA (protein activator of interferon induced protein kinase EIF2AK2)
- TARBP2 (TARBP2 subunit of RISC loading complex)
- TSN (translin)
- TSNAX (translin associated factor X)
